# ATPase complex

Organism: Aspergillus nidulans FGSC A4
Source: Gene Ontology annotations
Aspect: cellular component
Evidence codes: IBA biological aspect of ancestor; IEA electronic annotation

A protein complex which is capable of ATPase activity.

Genes annotated directly (2):
- ANIA_03061 (AAA family ATPase VPS4): part of, IEA
- ubx1: part of, IBA

Further genes annotated to more specific terms (53):
- swc4
- rvb2 (RuvB family ATP-dependent DNA helicase reptin)
- ANIA_00083 (TATA-binding protein-associated factor taf30)
- yaf9 (YEATS domain-containing protein YAF9)
- ANIA_07297 (uncharacterized protein)
- arp6 (actin-related protein arp6)
- ANIA_10305 (uncharacterized protein)
- ANIA_06260 (PAPA-1-like domain-containing protein)
- ANIA_04320 (putative RSC complex subunit Sfh1)
- cbfA (putative CBF/NF-Y family transcription factor)
- ANIA_05643 (putative SNF2 family helicase/ATPase)
- swr1 (protein swr1)
- ANIA_05083 (V-type ATPase subunit a family protein)
- ANIA_10524 (SWIB/MDM2 domain-containing protein)
- ANIA_09100 (uncharacterized protein)
- ANIA_01211 (H(+)-transporting V1 sector ATPase subunit H)
- rscE (putative RSC complex subunit (RSC8))
- ANIA_01219 (putative nuclear localization protein)
- ANIA_07603 (H(+)-transporting V0 sector ATPase subunit c'')
- ANIA_02905 (putative ARID/BRIGHT domain protein (SWI1))
- ANIA_03448 (putative RSC complex subunit (RSC1))
- AN10560
- acnA
- ANIA_04718 (V-type proton ATPase proteolipid subunit)
- ANIA_02095 (putative HIT finger domain protein)
- ANIA_05606 (H(+)-transporting V0 sector ATPase subunit a)
- rvb1 (RuvB family ATP-dependent DNA helicase pontin)
- ANIA_06127 (uncharacterized protein)
- ANIA_02278 (putative RSC complex subunit (Sth1))
- ANIA_10089 (uncharacterized protein)
- ANIA_03668 (putative PHD finger domain protein)
- arp4
- hdaA (histone deacetylase HDA1)
- ANIA_10408 (uncharacterized protein)
- ANIA_03168 (H(+)-transporting V0 sector ATPase subunit d)
- ANIA_02487 (actin-related protein ARP5)
- ANIA_03834 (uncharacterized protein)
- ANIA_05880 (H(+)-transporting V1 sector ATPase subunit F)
- ANIA_09107 (uncharacterized protein)
- ANIA_07475 (putative signal transducer)
- ANIA_03088 (H(+)-transporting V0 sector ATPase subunit c)
- ANIA_02485 (uncharacterized protein)
- nbp35 (Fe-S cluster-binding ATPase)
- ino80 (chromatin-remodeling ATPase INO80)
- ANIA_01929 (putative chromatin remodeling complex subunit (Rsc9))
- ANIA_06232 (H(+)-transporting V1 sector ATPase subunit B)
- ANIA_05911 (putative chromatin remodeling complex subunit (Arp8))
- ANIA_04239 (chromatin structure-remodeling complex subunit RSC7)
- ANIA_00110 (H(+)-transporting V1 sector ATPase subunit D)
- ANIA_11332 (uncharacterized protein)
- ANIA_01217 (homeobox domain-containing protein)
- ANIA_01195 (H(+)-transporting V1 sector ATPase subunit C)
- ANIA_04766 (uncharacterized protein)

Identifier: GO:1904949
Parent terms: is a catalytic complex
Child terms with annotated genes: proton-transporting V-type ATPase complex (16); SWI/SNF superfamily-type complex (36); cytosolic [4Fe-4S] assembly scaffold complex (1); ESCRT IV complex (1)
